Organism: Sus scrofa
Source: Gene Ontology annotations
Aspect: molecular function
Evidence codes: IEA electronic annotation

Genes annotated directly: enables, IEA (5):
CHST11, CHST13, CHST14, CHST8, CHST9

GO term: dermatan 4-sulfotransferase activity
Catalysis of the reaction: n 3'-phosphoadenylyl sulfate + dermatan = n adenosine 3',5'-bisphosphate + dermatan 4'-sulfate + n H+.
Identifier: GO:0001537
Parent terms: is a dermatan sulfotransferase activity
